Organism: Mus musculus
Source: Rat Genome Database disease ontology annotations
Evidence codes: IDA direct assay; IEP expression pattern; IMP mutant phenotype; ISO sequence orthology

Genes annotated directly (6):
- Plaur (plasminogen activator, urokinase receptor): IMP PMID:20142364
- Tlr5 (toll-like receptor 5): ISO from CTD; ISO PMID:17676990 | susceptibility, ISO from OMIM
- Irak3 (interleukin-1 receptor-associated kinase 3): ISO PMID:19114913
- Ifna1 (interferon alpha 1): ISO PMID:28435890
- Serpinf1 (serine (or cysteine) peptidase inhibitor, clade F, member 1): ISO PMID:23992406; ISO PMID:25370187 | severity, IMP PMID:23992406
- Trem1 (triggering receptor expressed on myeloid cells 1): IEP PMID:18008257 | severity, ISO PMID:18008257 | treatment, IDA PMID:18008257

Disease: melioidosis
A primary bacterial infectious disease that results in infection, has material basis in Burkholderia pseudomallei, which is transmitted by contact with the contaminated water or soil. The infection has symptom fever, has symptom respiratory distress, has symptom chest pain, and has symptom stomach pain.
Identifier: DOID:5052
Synonyms: acute and fulminating melioidosis; melioidoses; Nightcliff gardener's disease; pseudoglanders; subacute and chronic melioidosis; Whitmore's disease
Parent terms: is a primary bacterial infectious disease; is a Burkholderia Infections
